# Receptor transporter proteins (RTP)

Organism: Homo sapiens
Source: HGNC gene groups

References: PMID:15550249.

Members (5):
- RTP1 (receptor transporter protein 1)
- RTP2 (receptor transporter protein 2)
- RTP3 (receptor transporter protein 3)
- RTP4 (receptor transporter protein 4)
- RTP5 (receptor transporter protein 5 (putative))

Identifier: HGNC group 719
